translesion synthesis
Homo sapiens, Harmonizome dataset GO Biological Process Annotations 2023

The replication of damaged DNA by synthesis across a lesion in the template strand; a specialized DNA polymerase or replication complex inserts a defined nucleotide across from the lesion which allows DNA synthesis to continue beyond the lesion. This process can be mutagenic depending on the damaged nucleotide and the inserted nucleotide. (Gene Ontology, GO_0019985)

Link: http://amigo.geneontology.org/amigo/term/GO_0019985
Set type: biological process
Association: gene-biological process associations from curated gene annotations
Measurement: association by literature curation

Genes (24):
RCHY1, POLH, VCP, POLI, PCLAF, MAD2L2, REV3L, SPRTN, POLD1, POLN, ZBTB1, POLDIP2, USP43, PCNA, POLD2, POLE2, PRIMPOL, POLD3, USP10, TNFSF13B, REV1, PARP10, TENT4A, FAAP20
